beta-catenin-TCF complex
Canis lupus familiaris, Gene Ontology annotations

A protein complex that contains beta-catenin and a member of the T-cell factor (TCF)/lymphoid enhancer binding factor (LEF) family of transcription factors.

Identifier: GO:1990907
Parent terms: is a RNA polymerase II transcription regulator complex
Child terms with annotated genes: beta-catenin-TCF7L2 complex (3)
Aspect: cellular component
Evidence codes: IBA biological aspect of ancestor; IEA electronic annotation

Genes annotated directly (1):
- PYGO1 (pygopus family PHD finger 1): part of, IBA

Genes annotated directly: part of, IEA (8):
- TCF4 (transcription factor 4)
- BCL9 (BCL9 transcription coactivator)
- TLE1 (TLE family member 1, transcriptional corepressor)
- CTNNB1 (catenin beta 1)
- TLE3 (TLE family member 3, transcriptional corepressor)
- BCL9L (BCL9 like)
- TLE4 (TLE family member 4, transcriptional corepressor)
- LDB1 (LIM domain binding 1)

Genes annotated directly: part of, IBA; IEA (5):
- TCF7L1 (transcription factor 7 like 1)
- LEF1 (lymphoid enhancer binding factor 1)
- PYGO2 (pygopus family PHD finger 2)
- TCF7 (transcription factor 7)
- TCF7L2 (transcription factor 7 like 2)
